Organism: Homo sapiens
Source: Enrichr library Rare Diseases AutoRIF ARCHS4 Predictions
Set type: genes associated with a disease
Resource: https://amp.pharm.mssm.edu/geneshot/

Genes (200):
CCL25 GNA11 ARHGEF16 ESRRA SLC2A2 ENTPD8 KCNJ13 MTMR11 MALRD1 FABP2 GLYCTK OAT OLFM4 EPS8L2 CDHR2 ACY1 AKR1C3 SLC39A5 KRT20 OTC DPP4 GSTA1 PLS1 PLB1 CDHR5
NR1I2 UGT2B7 NR1H4 DPEP1 CPO PEPD NUCB1 CUBN CES2 PLA2G2A NAALADL1 C1orf115 MGAM GUCA2A ALPI CLDN15 TSPAN8 MGAM2 MGAT4B PLEKHG6 SLC51B SLC23A1 FAM3B VIL1 ISX
RBP2 ANPEP SEPHS2 P4HB TM6SF2 MTARC2 TMEM176A SLC9A3 APOA4 PRAP1 CMBL MUC3A GUCY2C ENPEP SELENOP MALL SLC5A1 DHRS11 USH1C ADGRG7 ERICH4 SLC7A9 ACSL5 HHLA2 EPCAM
NAT2 CDX2 ITLN2 SLC13A2 TMEM37 DEFA6 GBA3 TM4SF20 FABP6 SLC28A1 MYO1D LRRC66 PBLD NBL1 TMEM82 GJB1 SLC46A3 C11orf86 LGALS4 GPT SDCBP2 RP11-400G3.5 SI MUC13 VDR
BTNL8 SLC15A1 NHERF4 SLC6A19 PPP1R14D B3GALT5 AADAC CDC42EP5 CDX1 PLA2G12B CREB3L3 MTTP PLCB3 CCL15-CCL14 ADAMDEC1 SDF4 XPNPEP2 SLC67A1 MEP1B UGT2A3 AKR7A3 ACE HNF4A TMEM253 CLRN3
TMEM54 CDH17 PTPRH KHK DMBT1 SEC16B SLC10A2 PCK2 PRR15L TUBAL3 MUC17 TMBIM1 MISP DGAT1 TRIM15 IL22RA1 MYO1A MEP1A MYO7B SLC17A4 REG4 CYP2J2 A1CF PHGR1 SLC39A14
GUCA2B SLC5A9 CYP2C18 AOC1 PRSS8 SULT1A2 CLCA1 REG3A SLC5A12 TKFC CYP4F2 BTNL3 ACE2 ADH1C BAIAP2L2 ABCG2 G6PC1 ALDOB ENTPD5 SLC13A1 EPS8L3 SLC34A3 FABP1 HSD11B2 APOC3
HKDC1 TMIGD1 CAPN5 SLC1A1 CLDN7 C17orf78 SLC3A1 SURF4 PCK1 MAOA CHP2 UNC5CL ZG16 DEFA5 CYP4F12 REEP6 MOGAT2 APOBEC1 GPA33 MYO5B HNF4G KIAA2013 AMN CFB ENPP7

Gene set: Hartnup disease
